# COPII-coated vesicle budding

Organism: Homo sapiens
Source: Gene Ontology annotations
Aspect: biological process
Evidence codes: IBA biological aspect of ancestor; IEA electronic annotation; IMP mutant phenotype

The evagination of an endoplasmic reticulum membrane, resulting in formation of a COPII-coated vesicle.

Genes annotated directly (5):
- VAPB (VAMP associated protein B and C): involved in, IMP PMID:18713837; IEA
- SEC23B (SEC23 homolog B, COPII component): involved in, IEA
- VAPA (VAMP associated protein A): involved in, IMP PMID:18713837; IEA
- SEC13 (SEC13 homolog, nuclear pore and COPII component): involved in, IBA
- SEC23A (SEC23 homolog A, COPII component): involved in, IEA

Further genes annotated to more specific terms (39):
- CIDEB (cell death inducing DFFA like effector b)
- CSNK1D (casein kinase 1 delta)
- CUL3 (cullin 3)
- KLHL12 (kelch like family member 12)
- LRRK2 (leucine rich repeat kinase 2)
- MAPK15 (mitogen-activated protein kinase 15)
- MIA2 (MIA SH3 domain ER export factor 2)
- MIA3 (MIA SH3 domain ER export factor 3)
- PDCD6 (programmed cell death 6)
- PEF1 (penta-EF-hand domain containing 1)
- PPP6C (protein phosphatase 6 catalytic subunit)
- PREB (prolactin regulatory element binding)
- RAB1A (RAB1A, member RAS oncogene family)
- SAR1A (secretion associated Ras related GTPase 1A)
- SAR1B (secretion associated Ras related GTPase 1B)
- SCAP (SREBF chaperone)
- SEC16A (SEC16 homolog A, endoplasmic reticulum export factor)
- SEC24A (SEC24 homolog A, COPII component)
- SEC24B (SEC24 homolog B, COPII component)
- SEC24C (SEC24 homolog C, COPII component)
- SEC24D (SEC24 homolog D, COPII component)
- SEC31A (SEC31 homolog A, COPII component)
- SEC31B (SEC31 homolog B, COPII component)
- SURF4 (surfeit 4)
- TBC1D20 (TBC1 domain family member 20)
- TFG (trafficking from ER to golgi regulator)
- TMED10 (transmembrane p24 trafficking protein 10)
- TMED2 (transmembrane p24 trafficking protein 2)
- TRAPPC1 (trafficking protein particle complex subunit 1)
- TRAPPC11 (trafficking protein particle complex subunit 11)
- TRAPPC12 (trafficking protein particle complex subunit 12)
- TRAPPC2 (trafficking protein particle complex subunit 2)
- TRAPPC2B (trafficking protein particle complex subunit 2B)
- TRAPPC2L (trafficking protein particle complex subunit 2L)
- TRAPPC3 (trafficking protein particle complex subunit 3)
- TRAPPC4 (trafficking protein particle complex subunit 4)
- TRAPPC5 (trafficking protein particle complex subunit 5)
- TRAPPC6A (trafficking protein particle complex subunit 6A)
- TRAPPC8 (trafficking protein particle complex subunit 8)

Identifier: GO:0090114
Parent terms: is a vesicle budding from membrane; part of endoplasmic reticulum to Golgi vesicle-mediated transport
Child terms with annotated genes: COPII vesicle coat assembly (27); COPII-coated vesicle cargo loading (18)
